Organism: Homo sapiens
Source: TransmiR v3, literature

Activated microRNAs (27):
- hsa-mir-451: PMID 18765229
- hsa-mir-92a-1: PMID 24378993
- hsa-mir-181b-2: PMID 25410655
- hsa-mir-139: human Tenon's fibroblasts;HEK-293T, ChIP, Luciferase reporter assay; PMID 30648255
- hsa-mir-503: PMID 24636986
- hsa-mir-192: PMID 23126427, 20488955
- hsa-mir-18a: feedback loop; PMID 24378993
- hsa-mir-200a: feedback loop; PMID 22020340
- hsa-mir-424: feedback loop; PMID 24636986
- hsa-mir-19a: PMID 24378993
- hsa-mir-942: LX2, ChIP; PMID 30097701
- hsa-mir-181a-2: PMID 25410655
- hsa-mir-155: PMID 27626488
- hsa-mir-195: HepG2, ChIP; PMID 29465312
- hsa-mir-27a: PMID 26600197
- hsa-mir-362: HEK-293T, EMSA, ChIP; PMID 31215741
- hsa-mir-145: feedback loop; PMID 21712382, 26311719
- hsa-mir-19b-1: PMID 24378993
- hsa-mir-31: PMID 25728779
- hsa-mir-143: PMID 21712382, 26311719
- hsa-mir-17: feedback loop; PMID 24378993
- hsa-mir-455: PMID 27235675
- hsa-mir-433: PMID 23868013
- hsa-mir-520e: A549, ChIP; PMID 30475986
- hsa-mir-20a: PMID 24378993
- hsa-mir-21: IMR-90, Luciferase reporter assay; PMID 23126427, 29943845
- hsa-mir-200b: PMID 22020340

Repressed microRNAs (8):
- hsa-mir-136: PMID 25654102
- hsa-mir-200: PMID 23126427
- hsa-mir-26a: PMID 24594795
- hsa-mir-29: PMID 23126427
- hsa-mir-29b: PMID 25356754
- hsa-mir-30d: PMID 26432290
- hsa-mir-450a: PMID 23665678
- hsa-mir-450b: PMID 23665678

microRNAs reported both ways (1):
- hsa-mir-140: chondrocytes;synoviocytes, ChIP; PMID 27895151, 31077718

Regulated microRNAs, direction not stated (1):
- hsa-mir-494: PMID 24859161

Transcription factor: SMAD3 (SMAD family member 3)
